# WYE-176235

Organism: Homo sapiens
Source: Probes & Drugs

Targets (4):
- KMT2A (lysine methyltransferase 2A): biochemical pActivity 4.6
- MEN1 (menin 1): biochemical pActivity 4.6
- FTL (ferritin light chain): biochemical pActivity 5.15
- MAPT (microtubule associated protein tau): biochemical pActivity 4.62
